# Forelimb Paralysis MP:0000756

Organism: Mus musculus
Source: Enrichr library MGI Mammalian Phenotype Level 4 2024
Set type: genes associated with a phenotype
Resource: http://www.informatics.jax.org/

Genes (9):
Pex10, Clcn1, Lbx1, Atp1b2, Uchl1, Nkx6-1, Ugt8a, Btd, Pmp22
